# cellular response to nitrosative stress

Organism: Candida tropicalis MYA-3404
Source: Gene Ontology annotations
Aspect: biological process
Evidence codes: IEA electronic annotation

Any process that results in a change in state or activity of a cell (in terms of movement, secretion, enzyme production, gene expression, etc.) as a result of a nitrosative stress stimulus. Nitrosative stress is a state often resulting from exposure to high levels of nitric oxide (NO) or the highly reactive oxidant peroxynitrite, which is produced following interaction of NO with superoxide anions.

Genes annotated directly: acts upstream of or within, IEA (4):
CTA4, CTRG_02659, CWT1, HOG1

Identifier: GO:0071500
Parent terms: is a response to nitrosative stress; is a cellular response to chemical stress
